# peptide transmembrane transporter activity

Organism: Candida albicans SC5314
Source: Gene Ontology annotations
Aspect: molecular function
Evidence codes: IGI genetic interaction

Enables the transfer of a peptide from one side of a membrane to the other.

Genes annotated directly (1):
- OPT1 (oligopeptide transporter): enables, IGI with SGD:S000001801 PMID:9043116

Identifier: GO:1904680
Parent terms: is a transmembrane transporter activity
